Organism: Homo sapiens
Source: singleCellBase
Tissue: Skin

Markers, PMID 31425970 (10):
HLA-B, KREMEN2, ASPN, DAAM1, B2M, POSTN, KRT15, CCL27, DST, IFI27

Cell type: Stem cells, Skin
Subtypes: Long-lived hf stem cells
Papers: Single-cell RNA sequencing reveals cell type-specific HPV expression in hyperplastic skin lesions
